# cholesterol transport (GO:0030301)

Organism: Drosophila melanogaster
Source: FlyEnrichr library GO Biological Process GeneRIF
Set type: genes linked to the term through PubMed papers that mention both

Genes (9):
crq DAT hh Hr96 kni Marf pes Snmp1 vvl
